Organism: Homo sapiens
Source: DSigDB
Evidence: approved drug, PubChem bioassay activity

Targets (5):
- DLD (dihydrolipoamide dehydrogenase)
- ITGA4 (integrin subunit alpha 4)
- PPARG (peroxisome proliferator activated receptor gamma): Ratio Potency (uM) 9.52052 uM; Potency 15.089 uM
- PTGS1 (prostaglandin-endoperoxide synthase 1): IC50 0.856 uM
- PTGS2 (prostaglandin-endoperoxide synthase 2)

Compound: oxaprozin
